Relations of Homo sapiens ENPEP in MSigDB transcription factor motif sets, through Pathway Commons

ENPEP has its expression controlled by FOXA2; FOXF2; FOXJ1; FOXQ1; NFIL3; SREBF1; TEF.